# Restrictive lung disease

Organism: Homo sapiens
Source: DisGeNET, all sources
Class: Disease or Syndrome

Score below 0.1, mostly text-mined (13):
- IL1A (interleukin 1 alpha)
- IL1B (interleukin 1 beta)
- FGL1 (fibrinogen like 1)
- HLA-B (major histocompatibility complex, class I, B)
- HPS1 (HPS1 biogenesis of lysosomal organelles complex 3 subunit 1)
- LGALS3 (galectin 3)
- SFTPD (surfactant protein D)
- TNF (tumor necrosis factor)
- AP3B1 (adaptor related protein complex 3 subunit beta 1)
- SMCHD1 (structural maintenance of chromosomes flexible hinge domain containing 1)
- RNPC3 (RNA binding region (RNP1, RRM) containing 3)
- HAMP (hepcidin antimicrobial peptide)
- COPD (Pulmonary disease, chronic obstructive, severe early-onset)

UMLS: C0085581
